Relations of Homo sapiens SEMA7A in curated interaction databases, through Pathway Commons

SEMA7A interacts with AAGAB (IntAct) [PMID 28877994]; AAK1 (IntAct) [PMID 28877994]; AASDHPPT (IntAct) [PMID 28877994]; ABL1 (IntAct) [PMID 17474147]; ABLIM1 (IntAct) [PMID 28877994]; ACAA1 (IntAct) [PMID 28877994]; ACAT1 (IntAct) [PMID 28877994]; ACLY (IntAct) [PMID 28877994]; ACTC1 (IntAct) [PMID 28877994]; ACTG1 (IntAct) [PMID 28877994]; ACTL8 (IntAct) [PMID 28877994]; ACTN1 (IntAct) [PMID 28877994]; ACTN4 (IntAct) [PMID 28877994]; ACTR1A (IntAct) [PMID 28877994]; ACTR2 (IntAct) [PMID 28877994]; ACTR3 (IntAct) [PMID 28877994]; ADA (IntAct) [PMID 28877994]; ADD1 (IntAct) [PMID 28877994]; ADD3 (IntAct) [PMID 28877994]; ADRM1 (IntAct) [PMID 28877994]; AGO2 (IntAct) [PMID 28877994]; AHCY (IntAct) [PMID 28877994]; AHNAK (IntAct) [PMID 28877994]; AHSA1 (IntAct) [PMID 28877994]; AIMP1 (IntAct) [PMID 28877994].
SEMA7A interacts with AIMP2 (IntAct) [PMID 28877994]; ALDOA (IntAct) [PMID 28877994]; ALPG (IntAct) [PMID 28877994]; ALPI (IntAct) [PMID 28877994]; ANXA2 (IntAct) [PMID 28877994]; ANXA7 (IntAct) [PMID 28877994]; AP1B1 (IntAct) [PMID 28877994]; AP1G1 (IntAct) [PMID 28877994]; AP1M1 (IntAct) [PMID 28877994]; AP1M2 (IntAct) [PMID 28877994]; AP2A1 (IntAct) [PMID 28877994]; AP2A2 (IntAct) [PMID 28877994]; AP2B1 (IntAct) [PMID 28877994]; AP2M1 (IntAct) [PMID 28877994]; APOBEC3F (IntAct) [PMID 28877994]; APOE (IntAct) [PMID 28877994]; ARFGAP1 (IntAct) [PMID 28877994]; ARPC1A (IntAct) [PMID 28877994]; ARPC1B (IntAct) [PMID 28877994]; ARPC2 (IntAct) [PMID 28877994]; ASH2L (IntAct) [PMID 28877994]; ATP11C (IntAct/BioGRID) [PMID 28514442, 33961781]; ATP1A1 (IntAct) [PMID 28877994]; ATP1B3 (IntAct) [PMID 28877994]; ATP6AP1 (IntAct) [PMID 28877994].
SEMA7A interacts with ATP6V0A1 (IntAct) [PMID 28877994]; ATP6V0D1 (IntAct) [PMID 28877994]; ATP6V1A (IntAct) [PMID 28877994]; ATP6V1C1 (IntAct) [PMID 28877994]; ATXN2L (IntAct) [PMID 28877994]; AURKA (IntAct) [PMID 28877994]; BAG5 (IntAct) [PMID 28877994]; BASP1 (IntAct) [PMID 28877994]; BIN1 (IntAct) [PMID 28877994]; BMI1 (IntAct) [PMID 34316702]; BMP2K (IntAct) [PMID 28877994]; BOD1L1 (IntAct) [PMID 28877994]; BST2 (IntAct) [PMID 28877994]; BUB3 (IntAct) [PMID 28877994]; BZW1 (IntAct) [PMID 28877994]; C10orf88 (IntAct) [PMID 28877994]; C1QBP (IntAct) [PMID 28877994]; C1orf198 (IntAct) [PMID 28877994]; C1orf35 (IntAct) [PMID 28877994]; CADM1 (IntAct) [PMID 28877994]; CALCOCO1 (IntAct) [PMID 28877994]; CALCOCO2 (IntAct) [PMID 28877994]; CALD1 (IntAct) [PMID 28877994]; CALR (IntAct) [PMID 28877994]; CAPRIN1 (IntAct) [PMID 28877994].
SEMA7A interacts with CAPZA1 (IntAct) [PMID 28877994]; CAPZA2 (IntAct) [PMID 28877994]; CASK (IntAct) [PMID 28877994]; CCAR2 (IntAct) [PMID 28877994]; CCDC144BP (BioGRID) [PMID 33961781]; CCNY (IntAct) [PMID 28877994]; CCT3 (IntAct) [PMID 28877994]; CCT5 (IntAct) [PMID 28877994]; CCT6A (IntAct) [PMID 28877994]; CCT8 (IntAct) [PMID 28877994]; CD2AP (IntAct) [PMID 28877994]; CD55 (IntAct) [PMID 28877994]; CDCA3 (IntAct) [PMID 28877994]; CDH1 (IntAct) [PMID 28877994]; CEBPA (IntAct) [PMID 28877994]; CFL1 (IntAct) [PMID 28877994]; CGN (IntAct) [PMID 28877994]; CHMP4B (IntAct) [PMID 28877994]; CHORDC1 (IntAct) [PMID 28877994]; CIAO1 (IntAct) [PMID 28877994]; CIAPIN1 (IntAct) [PMID 28877994]; CKAP4 (IntAct/BioGRID) [PMID 28514442, 28877994, 33961781]; CKB (IntAct) [PMID 28877994]; CLCC1 (IntAct/BioGRID) [PMID 28514442, 33961781]; CLDND1 (IntAct) [PMID 28877994].
SEMA7A interacts with CLEC4A (BioGRID) [PMID 33961781]; CLINT1 (IntAct) [PMID 28877994]; CLNS1A (IntAct) [PMID 28877994]; CLTA (IntAct) [PMID 28877994]; CLTB (IntAct) [PMID 28877994]; CLTC (IntAct) [PMID 28877994]; CLU (IntAct) [PMID 28877994]; CMAS (IntAct) [PMID 28877994]; CNN2 (IntAct) [PMID 28877994]; CNN3 (IntAct) [PMID 28877994]; CNP (IntAct) [PMID 28877994]; CNTN4 (IntAct) [PMID 28877994]; COBL (IntAct) [PMID 28877994]; COBLL1 (IntAct) [PMID 28877994]; COPG1 (IntAct) [PMID 28877994]; COPS3 (IntAct) [PMID 28877994]; COPS4 (IntAct) [PMID 28877994]; CORO1B (IntAct) [PMID 28877994]; CORO1C (IntAct) [PMID 28877994]; CPNE1 (IntAct) [PMID 28877994]; CPSF3 (IntAct) [PMID 28877994]; CRACD (IntAct) [PMID 28877994]; CRKL (IntAct) [PMID 28877994]; CSNK1A1 (IntAct) [PMID 28877994]; CSNK1D (IntAct) [PMID 28877994].
SEMA7A interacts with CSNK1G3 (IntAct) [PMID 28877994]; CSNK2A1 (IntAct) [PMID 28877994]; CTNNA1 (IntAct) [PMID 28877994]; CTNNB1 (IntAct) [PMID 28877994]; CTNND1 (IntAct) [PMID 28877994]; CTTN (IntAct) [PMID 28877994]; CXADR (IntAct) [PMID 28877994]; CXXC1 (IntAct) [PMID 28877994]; DAB2 (IntAct) [PMID 28877994]; DBN1 (IntAct) [PMID 28877994]; DCAF7 (IntAct) [PMID 28877994]; DCP1A (IntAct) [PMID 28877994]; DCP1B (IntAct) [PMID 28877994]; DCPS (BioGRID) [PMID 29478914]; DCUN1D3 (IntAct) [PMID 28877994]; DDX1 (IntAct) [PMID 28877994]; DDX17 (IntAct) [PMID 28877994]; DDX20 (IntAct) [PMID 28877994]; DDX21 (IntAct) [PMID 28877994]; DDX3X (IntAct) [PMID 28877994]; DDX41 (IntAct) [PMID 28877994]; DDX42 (IntAct) [PMID 28877994]; DDX5 (IntAct) [PMID 28877994]; DDX6 (IntAct) [PMID 28877994]; DENND1A (IntAct) [PMID 28877994].
SEMA7A interacts with DHCR7 (IntAct) [PMID 28877994]; DHPS (IntAct) [PMID 28877994]; DHX15 (IntAct) [PMID 28877994]; DICER1 (IntAct) [PMID 28877994]; DLG1 (IntAct) [PMID 28877994]; DLST (IntAct) [PMID 28877994]; DNAJA1 (IntAct) [PMID 28877994]; DNAJA2 (IntAct) [PMID 28877994]; DNAJA3 (IntAct) [PMID 28877994]; DNAJB1 (IntAct) [PMID 28877994]; DNAJB11 (IntAct) [PMID 28877994]; DNAJB12 (IntAct) [PMID 28877994]; DNAJB2 (IntAct) [PMID 28877994]; DNMBP (IntAct) [PMID 28877994]; DPP4 (IntAct) [PMID 28877994]; DPY19L1 (IntAct/BioGRID) [PMID 28514442, 33961781]; DRG1 (IntAct) [PMID 28877994]; DSG2 (IntAct) [PMID 28877994]; DSP (IntAct) [PMID 28877994]; EDC3 (IntAct) [PMID 28877994]; EDC4 (IntAct) [PMID 28877994]; EEF1A1 (IntAct) [PMID 28877994]; EEF1D (IntAct) [PMID 28877994]; EEF1G (IntAct) [PMID 28877994]; EEF2 (IntAct) [PMID 28877994].
SEMA7A interacts with EHD1 (IntAct) [PMID 28877994]; EIF2S1 (IntAct) [PMID 28877994]; EIF3A (IntAct) [PMID 28877994]; EIF3B (IntAct) [PMID 28877994]; EIF3D (IntAct) [PMID 28877994]; EIF3G (IntAct) [PMID 28877994]; EIF3H (IntAct) [PMID 28877994]; EIF3I (IntAct) [PMID 28877994]; EIF3J (IntAct) [PMID 28877994]; EIF3M (IntAct) [PMID 28877994]; EIF4A1 (IntAct) [PMID 28877994]; EIF4A3 (IntAct) [PMID 28877994]; EIF4B (IntAct) [PMID 28877994]; EIF4ENIF1 (IntAct) [PMID 28877994]; ELAVL1 (IntAct) [PMID 28877994]; EMD (IntAct) [PMID 28877994]; EML4 (IntAct) [PMID 28877994]; EMP2 (IntAct) [PMID 28877994]; EPB41L1 (IntAct) [PMID 28877994]; EPB41L2 (IntAct) [PMID 28877994]; EPB41L5 (IntAct) [PMID 28877994]; EPCAM (IntAct) [PMID 28877994]; EPN1 (IntAct) [PMID 28877994]; EPN3 (IntAct) [PMID 28877994]; EPRS1 (IntAct) [PMID 28877994].
SEMA7A interacts with EPS15 (IntAct) [PMID 28877994]; EPS15L1 (IntAct) [PMID 28877994]; EPS8L2 (IntAct) [PMID 28877994]; EPSTI1 (IntAct) [PMID 28877994]; ERAL1 (IntAct) [PMID 28877994]; ERLIN1 (IntAct) [PMID 28877994]; ERLIN2 (IntAct) [PMID 28877994]; ERP44 (IntAct) [PMID 28877994]; EXOSC7 (IntAct) [PMID 28877994]; EXOSC8 (IntAct) [PMID 28877994]; EZR (IntAct) [PMID 28877994]; FAM185A (BioGRID) [PMID 35831314]; FAM221A (IntAct) [PMID 28877994]; FARP1 (IntAct) [PMID 28877994]; FASN (IntAct) [PMID 28877994]; FBXO22 (IntAct) [PMID 28877994]; FCHO2 (IntAct) [PMID 28877994]; FDFT1 (IntAct) [PMID 28877994]; FH (IntAct) [PMID 28877994]; FLII (IntAct) [PMID 28877994]; FLNA (IntAct) [PMID 28877994]; FLOT1 (IntAct) [PMID 28877994]; FLOT2 (IntAct) [PMID 28877994]; FMNL2 (IntAct) [PMID 28877994]; FMR1 (IntAct) [PMID 28877994].
SEMA7A interacts with FN3K (IntAct) [PMID 28877994]; FOLR1 (IntAct) [PMID 28877994]; FUS (IntAct) [PMID 28877994]; FXR1 (IntAct) [PMID 28877994]; FYN (IntAct) [PMID 17474147]; G3BP1 (IntAct) [PMID 28877994]; G3BP2 (IntAct) [PMID 28877994]; GAK (IntAct) [PMID 28877994]; GANAB (IntAct) [PMID 28877994]; GAPDH (IntAct) [PMID 28877994]; GDI2 (IntAct) [PMID 28877994]; GEMIN2 (IntAct) [PMID 28877994]; GEMIN4 (IntAct) [PMID 28877994]; GEMIN5 (IntAct) [PMID 28877994]; GEMIN8 (IntAct) [PMID 28877994]; GGH (IntAct) [PMID 28877994]; GIPC1 (IntAct) [PMID 28877994]; GJA1 (IntAct) [PMID 28877994]; GLDC (IntAct) [PMID 28877994]; GLG1 (IntAct) [PMID 28877994]; GLRX3 (IntAct) [PMID 28877994]; GNA11 (IntAct) [PMID 28877994]; GNA13 (IntAct) [PMID 28877994]; GNAI2 (IntAct) [PMID 28877994]; GNAI3 (IntAct) [PMID 28877994].
SEMA7A interacts with GNAQ (IntAct) [PMID 28877994]; GNAS (IntAct) [PMID 28877994]; GNB1 (IntAct) [PMID 28877994]; GNB2 (IntAct) [PMID 28877994]; GNPDA1 (IntAct) [PMID 28877994]; GPC1 (IntAct) [PMID 28877994]; GPC3 (IntAct) [PMID 28877994]; GPRC5A (IntAct) [PMID 28877994]; GPRC5C (IntAct) [PMID 28877994]; GRB2 (IntAct) [PMID 17474147]; GSN (IntAct) [PMID 28877994]; GTF2I (IntAct) [PMID 28877994]; GULP1 (IntAct) [PMID 28877994]; H1-2 (IntAct) [PMID 28877994]; H1-5 (IntAct) [PMID 28877994]; HADHA (IntAct) [PMID 28877994]; HADHB (IntAct) [PMID 28877994]; HCFC1 (IntAct) [PMID 28877994]; HDLBP (IntAct) [PMID 28877994]; HELZ (IntAct) [PMID 28877994]; HIP1 (IntAct) [PMID 28877994]; HLA-A (IntAct) [PMID 28877994]; HNF4A (BIND) [PMID 14988562]; HNRNPA0 (IntAct) [PMID 28877994]; HNRNPA1 (IntAct) [PMID 28877994].
SEMA7A interacts with HNRNPA2B1 (IntAct) [PMID 28877994]; HNRNPA3 (IntAct) [PMID 28877994]; HNRNPAB (IntAct) [PMID 28877994]; HNRNPC (IntAct) [PMID 28877994]; HNRNPD (IntAct) [PMID 28877994]; HNRNPDL (IntAct) [PMID 28877994]; HNRNPF (IntAct) [PMID 28877994]; HNRNPH3 (IntAct) [PMID 28877994]; HNRNPK (IntAct) [PMID 28877994]; HNRNPL (IntAct) [PMID 28877994]; HNRNPM (IntAct) [PMID 28877994]; HSD17B4 (IntAct) [PMID 28877994]; HSDL2 (IntAct) [PMID 28877994]; HSP90AA1 (IntAct) [PMID 28877994]; HSP90AB1 (IntAct) [PMID 28877994]; HSP90B1 (IntAct) [PMID 28877994]; HSPA1A (IntAct) [PMID 28877994]; HSPA1B (IntAct) [PMID 28877994]; HSPA5 (IntAct) [PMID 28877994]; HSPA8 (IntAct) [PMID 28877994]; HSPA9 (IntAct) [PMID 28877994]; HSPBP1 (IntAct) [PMID 28877994]; HSPD1 (IntAct) [PMID 28877994]; HSPH1 (IntAct) [PMID 28877994]; HYCC1 (IntAct) [PMID 28877994].
SEMA7A interacts with IARS1 (IntAct) [PMID 28877994]; IDH1 (IntAct) [PMID 28877994]; IGF2BP1 (IntAct) [PMID 28877994]; IGF2BP2 (IntAct) [PMID 28877994]; IGF2BP3 (IntAct) [PMID 28877994]; ILF2 (IntAct) [PMID 28877994]; INPP5A (IntAct) [PMID 28877994]; IQGAP1 (IntAct) [PMID 28877994]; ITM2B (IntAct) [PMID 28877994]; JUP (IntAct) [PMID 28877994]; KCTD3 (IntAct) [PMID 28877994]; KHDRBS1 (IntAct) [PMID 28877994]; KHSRP (IntAct) [PMID 28877994]; KIF5B (IntAct) [PMID 28877994]; KIN (IntAct) [PMID 28877994]; KPNA1 (IntAct) [PMID 28877994]; KPNA3 (IntAct) [PMID 28877994]; KPNB1 (IntAct) [PMID 28877994]; LACTB (IntAct) [PMID 28877994]; LAD1 (IntAct) [PMID 28877994]; LARP1 (IntAct) [PMID 28877994]; LASP1 (IntAct) [PMID 28877994]; LDHA (IntAct) [PMID 28877994]; LDHB (IntAct) [PMID 28877994]; LGALS8 (IntAct) [PMID 28877994].
SEMA7A interacts with LIMA1 (IntAct) [PMID 28877994]; LIMCH1 (IntAct) [PMID 28877994]; LMF2 (IntAct/BioGRID) [PMID 28514442, 33961781]; LMNA (IntAct) [PMID 28877994]; LMNB1 (IntAct) [PMID 28877994]; LMO7 (IntAct) [PMID 28877994]; LRPAP1 (IntAct) [PMID 28877994]; LRPPRC (IntAct) [PMID 28877994]; LRRC59 (IntAct) [PMID 28877994]; LSM11 (IntAct) [PMID 28877994]; LSM14A (IntAct) [PMID 28877994]; LUZP1 (IntAct) [PMID 28877994]; MALSU1 (IntAct) [PMID 28877994]; MAP4 (IntAct) [PMID 28877994]; MAP7D2 (IntAct) [PMID 28877994]; MAPK1 (IntAct) [PMID 28877994]; MAPK14 (IntAct) [PMID 28877994]; MARCKS (IntAct) [PMID 28877994]; MARCKSL1 (IntAct) [PMID 28877994]; MATR3 (IntAct) [PMID 28877994]; MCM3 (IntAct) [PMID 28877994]; MCM5 (IntAct) [PMID 28877994]; MDH1 (IntAct) [PMID 28877994]; MDH2 (IntAct) [PMID 28877994]; MED4 (IntAct) [PMID 28877994].
SEMA7A interacts with MFGE8 (IntAct) [PMID 28877994]; MICALL1 (IntAct) [PMID 28877994]; MISP (IntAct) [PMID 28877994]; MOCOS (IntAct) [PMID 28877994]; MOV10 (IntAct) [PMID 28877994]; MPRIP (IntAct) [PMID 28877994]; MSI2 (IntAct) [PMID 28877994]; MTUS1 (IntAct) [PMID 28877994]; MTUS2 (IntAct) [PMID 28877994]; MVP (IntAct) [PMID 28877994]; MYH9 (IntAct) [PMID 28877994]; MYL12B (IntAct) [PMID 28877994]; MYL6 (IntAct) [PMID 28877994]; MYO18A (IntAct) [PMID 28877994]; MYO1B (IntAct) [PMID 28877994]; MYO1D (IntAct) [PMID 28877994]; MYO6 (IntAct) [PMID 28877994]; MYOF (IntAct) [PMID 28877994]; NACA (IntAct) [PMID 28877994]; NAGK (IntAct) [PMID 28877994]; NAP1L1 (IntAct) [PMID 28877994]; NAPA (IntAct) [PMID 28877994]; NAPG (IntAct) [PMID 28877994]; NBDY (BioGRID) [PMID 35831314]; NCBP1 (IntAct) [PMID 28877994].
SEMA7A interacts with NCK1 (IntAct) [PMID 17474147]; NCL (IntAct) [PMID 28877994]; NDE1 (IntAct) [PMID 28877994]; NDUFS2 (IntAct) [PMID 28877994]; NECAP1 (IntAct) [PMID 28877994]; NFATC1 (IntAct/BioGRID) [PMID 28514442, 33961781]; NHERF2 (IntAct) [PMID 28877994]; NPM1 (IntAct) [PMID 28877994]; NSF (IntAct) [PMID 28877994]; NUDC (IntAct) [PMID 28877994]; NUFIP2 (IntAct) [PMID 28877994]; NUMB (IntAct) [PMID 28877994]; NWD1 (IntAct) [PMID 28877994]; OAS1 (IntAct) [PMID 28877994]; OAT (IntAct) [PMID 28877994]; OCLN (IntAct) [PMID 28877994]; OCRL (IntAct) [PMID 28877994]; OGT (IntAct) [PMID 28877994]; OLA1 (IntAct) [PMID 28877994]; OSBPL8 (IntAct) [PMID 28877994]; P4HB (IntAct) [PMID 28877994]; PA2G4 (IntAct) [PMID 28877994]; PABPC1 (IntAct) [PMID 28877994]; PACSIN2 (IntAct) [PMID 28877994]; PAICS (IntAct) [PMID 28877994].
SEMA7A interacts with PALM (IntAct) [PMID 28877994]; PALM2AKAP2 (IntAct) [PMID 28877994]; PALM3 (IntAct) [PMID 28877994]; PALS1 (IntAct) [PMID 28877994]; PATL1 (IntAct) [PMID 28877994]; PAWR (IntAct) [PMID 28877994]; PBXIP1 (IntAct) [PMID 28877994]; PCBP1 (IntAct) [PMID 28877994]; PCBP2 (IntAct) [PMID 28877994]; PCBP4 (BioGRID) [PMID 35831314]; PCNA (IntAct) [PMID 28877994]; PCYT1A (IntAct) [PMID 28877994]; PDHA1 (IntAct) [PMID 28877994]; PDLIM1 (IntAct) [PMID 28877994]; PDLIM2 (IntAct) [PMID 28877994]; PGD (IntAct) [PMID 28877994]; PGK1 (IntAct) [PMID 28877994]; PHB2 (IntAct) [PMID 28877994]; PHGDH (IntAct) [PMID 28877994]; PICALM (IntAct) [PMID 28877994]; PIGM (BioGRID) [PMID 33961781]; PIK3C2A (IntAct) [PMID 28877994]; PLBD1 (IntAct) [PMID 28877994]; PLEKHA7 (IntAct) [PMID 28877994]; PLEKHG3 (IntAct) [PMID 28877994].
SEMA7A interacts with PLIN3 (IntAct) [PMID 28877994]; PLS1 (IntAct) [PMID 28877994]; PLS3 (IntAct) [PMID 28877994]; PLXNC1 (IntAct/HPRD) [PMID 10520995, 20727575]; PNN (IntAct) [PMID 28877994]; POLDIP2 (IntAct) [PMID 28877994]; PON2 (IntAct) [PMID 28877994]; POTEE (IntAct) [PMID 28877994]; PPA1 (IntAct) [PMID 28877994]; PPL (IntAct) [PMID 28877994]; PPME1 (IntAct) [PMID 28877994]; PPP1CA (IntAct) [PMID 28877994]; PPP1CB (IntAct) [PMID 28877994]; PPP1R12A (IntAct) [PMID 28877994]; PPP1R9B (IntAct) [PMID 28877994]; PPP2CB (IntAct) [PMID 28877994]; PPP2R1A (IntAct) [PMID 28877994]; PRKACA (IntAct) [PMID 28877994]; PRKAG1 (IntAct) [PMID 28877994]; PRMT1 (IntAct) [PMID 28877994]; PRMT5 (IntAct) [PMID 28877994]; PROCR (IntAct) [PMID 28877994]; PRPSAP2 (IntAct) [PMID 28877994]; PRSS8 (IntAct) [PMID 28877994]; PSMC5 (IntAct) [PMID 28877994].
SEMA7A interacts with PSMC6 (IntAct) [PMID 28877994]; PSMD11 (IntAct) [PMID 28877994]; PSMD13 (IntAct) [PMID 28877994]; PSMD6 (IntAct) [PMID 28877994]; PSMD7 (IntAct) [PMID 28877994]; PTBP1 (IntAct) [PMID 28877994]; PTPRN (BioGRID) [PMID 33961781]; PURA (IntAct) [PMID 28877994]; QARS1 (IntAct) [PMID 28877994]; QPRT (IntAct) [PMID 28877994]; RAE1 (IntAct) [PMID 28877994]; RAI14 (IntAct) [PMID 28877994]; RALBP1 (IntAct) [PMID 28877994]; RALY (IntAct) [PMID 28877994]; RARS1 (IntAct) [PMID 28877994]; RBBP5 (IntAct) [PMID 28877994]; RBM4 (IntAct) [PMID 28877994]; RCN1 (IntAct) [PMID 28877994]; RDX (IntAct) [PMID 28877994]; REPS1 (IntAct) [PMID 28877994]; RFC4 (IntAct) [PMID 28877994]; RIGI (BioGRID) [PMID 32513696]; RNH1 (IntAct) [PMID 28877994]; RP2 (IntAct) [PMID 28877994]; RPL4 (IntAct) [PMID 28877994].
SEMA7A interacts with RPL5 (IntAct) [PMID 28877994]; RPL6 (IntAct) [PMID 28877994]; RPLP0 (IntAct) [PMID 28877994]; RPN1 (IntAct) [PMID 28877994]; RPRD1B (IntAct) [PMID 28877994]; RPSA (IntAct) [PMID 28877994]; RRBP1 (IntAct) [PMID 28877994]; RSPRY1 (IntAct) [PMID 28877994]; RTF2 (IntAct) [PMID 28877994]; SAFB (IntAct) [PMID 28877994]; SDC4 (IntAct) [PMID 28877994]; SEC13 (IntAct) [PMID 28877994]; SEC23A (IntAct) [PMID 28877994]; SEC23B (IntAct) [PMID 28877994]; SEC24C (IntAct) [PMID 28877994]; SEH1L (IntAct) [PMID 28877994]; SEPHS1 (IntAct) [PMID 28877994]; SEPTIN2 (IntAct) [PMID 28877994]; SEPTIN7 (IntAct) [PMID 28877994]; SERPINB1 (IntAct) [PMID 28877994]; SERPINH1 (IntAct) [PMID 28877994]; SET (IntAct) [PMID 28877994]; SETD1A (IntAct) [PMID 28877994]; SF1 (IntAct) [PMID 28877994]; SFPQ (IntAct) [PMID 28877994].
SEMA7A interacts with SGF29 (IntAct) [PMID 28877994]; SGPL1 (IntAct/BioGRID) [PMID 28514442, 33961781]; SGTA (IntAct) [PMID 28877994]; SH3GL1 (IntAct) [PMID 28877994]; SH3KBP1 (IntAct) [PMID 28877994]; SHKBP1 (IntAct) [PMID 28877994]; SIPA1L3 (IntAct) [PMID 28877994]; SLBP (IntAct) [PMID 28877994]; SLC12A9 (IntAct/BioGRID) [PMID 28514442, 33961781]; SLC2A1 (IntAct) [PMID 28877994]; SLC2A3 (IntAct) [PMID 28877994]; SLC3A2 (IntAct) [PMID 28877994]; SLC9A1 (IntAct/BioGRID) [PMID 28514442, 33961781]; SMN1 (IntAct) [PMID 28877994]; SMN2 (IntAct) [PMID 28877994]; SMPDL3B (IntAct) [PMID 28877994]; SMTN (IntAct) [PMID 28877994]; SNRNP70 (IntAct) [PMID 28877994]; SNW1 (IntAct) [PMID 28877994]; SNX9 (IntAct) [PMID 28877994]; SOAT1 (IntAct/BioGRID) [PMID 28514442, 33961781]; SORBS1 (IntAct) [PMID 28877994]; SORBS2 (IntAct) [PMID 28877994]; SORBS3 (IntAct) [PMID 28877994]; SORD (IntAct) [PMID 28877994].
SEMA7A interacts with SPECC1 (IntAct) [PMID 28877994]; SPECC1L (IntAct) [PMID 28877994]; SPINT1 (IntAct) [PMID 28877994]; SPTAN1 (IntAct) [PMID 28877994]; SPTBN1 (IntAct) [PMID 28877994]; SQSTM1 (IntAct) [PMID 28877994]; SRC (IntAct) [PMID 28877994]; SRRM2 (IntAct) [PMID 28877994]; SRRT (IntAct) [PMID 28877994]; SSB (IntAct) [PMID 28877994]; SSR1 (IntAct) [PMID 28877994]; STARD10 (IntAct) [PMID 28877994]; STOML2 (IntAct) [PMID 28877994]; STON2 (IntAct) [PMID 28877994]; STRAP (IntAct) [PMID 28877994]; STUB1 (IntAct) [PMID 28877994]; STX3 (IntAct) [PMID 28877994]; SUGP1 (IntAct) [PMID 28877994]; SUGT1 (IntAct) [PMID 28877994]; SYNCRIP (IntAct) [PMID 28877994]; SYNJ1 (IntAct) [PMID 28877994]; SYNPO (IntAct) [PMID 28877994]; TALDO1 (IntAct) [PMID 28877994]; TAPT1 (IntAct/BioGRID) [PMID 28514442]; TARDBP (IntAct) [PMID 28877994].
SEMA7A interacts with TBC1D2 (IntAct) [PMID 28877994]; TBC1D4 (IntAct) [PMID 28877994]; TBL1XR1 (IntAct) [PMID 28877994]; TBL2 (IntAct) [PMID 28877994]; TCEA1 (IntAct) [PMID 28877994]; TCOF1 (IntAct) [PMID 28877994]; TFG (IntAct) [PMID 28877994]; TFRC (IntAct) [PMID 28877994]; THG1L (IntAct) [PMID 28877994]; THOC6 (IntAct) [PMID 28877994]; TIMM50 (IntAct) [PMID 28877994]; TJP1 (IntAct) [PMID 28877994]; TJP2 (IntAct) [PMID 28877994]; TJP3 (IntAct) [PMID 28877994]; TMEM214 (IntAct/BioGRID) [PMID 28514442, 33961781]; TMEM39B (IntAct/BioGRID) [PMID 28514442, 33961781]; TMEM43 (IntAct) [PMID 28877994]; TMOD1 (IntAct) [PMID 28877994]; TMOD3 (IntAct) [PMID 28877994]; TMPO (IntAct) [PMID 28877994]; TNKS1BP1 (IntAct) [PMID 28877994]; TNRC6A (IntAct) [PMID 28877994]; TNRC6B (IntAct) [PMID 28877994]; TOM1 (IntAct) [PMID 28877994]; TOMM40 (IntAct) [PMID 28877994].
SEMA7A interacts with TOP3B (BioGRID) [PMID 35748872]; TPM1 (IntAct) [PMID 28877994]; TRIM28 (IntAct) [PMID 28877994]; TRIOBP (IntAct) [PMID 28877994]; TUBA1B (IntAct) [PMID 28877994]; TUFM (IntAct) [PMID 28877994]; TWF1 (IntAct) [PMID 28877994]; TWF2 (IntAct) [PMID 28877994]; UACA (IntAct) [PMID 28877994]; UBB (IntAct) [PMID 28877994]; UBXN1 (IntAct) [PMID 28877994]; UNC45A (IntAct) [PMID 28877994]; UNC93B1 (IntAct/BioGRID) [PMID 28514442]; USP5 (IntAct) [PMID 28877994]; USP7 (IntAct) [PMID 28877994]; VCL (IntAct) [PMID 28877994]; VCP (IntAct) [PMID 28877994]; VIL1 (IntAct) [PMID 28877994]; VPS26A (IntAct) [PMID 28877994]; VPS37B (IntAct) [PMID 28877994]; VTA1 (IntAct) [PMID 28877994]; WDR1 (IntAct) [PMID 28877994]; WDR18 (IntAct) [PMID 28877994]; WDR5 (IntAct) [PMID 28877994]; WDR77 (IntAct) [PMID 28877994].
SEMA7A interacts with WDR82 (IntAct) [PMID 28877994]; XRCC1 (IntAct) [PMID 28877994]; XRCC5 (IntAct) [PMID 28877994]; XRCC6 (IntAct) [PMID 28877994]; XRN1 (IntAct) [PMID 28877994]; XRN2 (IntAct) [PMID 28877994]; YAP1 (IntAct) [PMID 28877994]; YBX1 (IntAct) [PMID 28877994]; YES1 (IntAct) [PMID 28877994]; YWHAE (IntAct) [PMID 28877994]; ZBED1 (IntAct) [PMID 28877994]; ZBTB18 (IntAct) [PMID 35800763]; ZCCHC3 (IntAct) [PMID 28877994]; ZNF703 (IntAct) [PMID 28877994].
SEMA7A is in a complex with PLXNC1 (CORUM) [PMID 10520995].